Organism: Homo sapiens
Source: ChEA3 tissue library, liver
Content: genes co-expressed with the factor in samples of this tissue

Co-expressed genes (300):
ZNF816, ZNF468, ZNF701, ZNF28, LINGO2, ZNF614, ZNF611, ZNF761, ZNF432, AP1G2, OVOL1, CALM1, STAT4, ZNF211, ZNF613, ZNF615, HENMT1, NMUR1, ZNF550, HSH2D, OFD1, ZNF321P, GPR65, OVOL2, ZNF702P,
UBE2Q2, ZNF354A, ASRGL1, CLIC3, ZNF813, ZNF525, MRPS6, ZNF880, OSBPL2, LY75, SH2D1B, PTGER2, KLRD1, PRDM1, B4GALT4, EMB, FAM219B, TMIGD2, ZNF649, ARHGEF3, RP11-705C15.2, NCR1, CTD-2331H12.5, PPP3CC, KIR2DL4,
TRGV7, DENND1C, ZNF415, APOBEC3G, ELMO2, KLRF1, NT5C2, SASH3, S1PR5, BTG1, RUNX3, STK26, FUNDC1, CTSW, SYTL1, BAX, CST7, TRBJ2-1, MYLIP, CARD11, TRGV10, PLEKHH1, NCR3, TRBJ2-2, LCP1,
MCTP2, CYRIB, FCRL3, YWHAZ, RFPL3S, ZNF137P, KLRK1, FYN, PRF1, PVRIG, PWWP3B, ZNF350, FCRL6, FABP5, KLRC4-KLRK1, CD247, ARID3B, CD53, KIR3DL2, AFP, FCMR, TKTL1, ZNF14, PLAC8, ABHD11,
ANAPC4, ZNF195, H3-3B, TOX, APBA2, GNG2, HNRNPA1P27, TRAF3IP3, PRKCH, SLAMF6, SYTL3, ZNF223, SPINT1, CD96, TMC7, PTPRC, RIPOR2, RP11-95M15.2, TBCC, PRR13, RP11-309L24.4, TRBC1, TRGC1, AP4B1, GZMA,
RP11-493E3.2, B4GALT6, CNOT11, FYRD1, RP4-742C19.12, CLDN7, AC004824.1, AC004824.2, FLRT3, TRAV8-5, SACM1L, LGALS3, RALGPS1, YPEL1, MUTYH, ZNF765, DEF6, NKG7, TRBJ1-5, ARPC2, RASSF5, MFSD6L, ZDHHC20P1, CCDC183, TPM3P9,
ITK, ZSCAN32, ZFP36L2, KIR3DP1, RP11-167N4.4, ESRP1, SAMD3, TRBJ2-2P, MIS12, RP11-166B2.1, ZNF154, TUBB8B, USP28, IL2RG, TPM3P6, LAX1, GZMB, TRGV9, CRAMP1, HNRNPA1P64, PTPRCAP, EPCAM, APBB1, MAPK1, CDS1,
TSC22D3, CYTIP, ZNF836, SMPDL3B, TMEM50B, VN1R51P, ZNF93, TXK, CD244, LRRC43, TBX21, GRIP2, RNF166, MAP9, CCL3, RPS6KA1, S100A13, PRSS16, RP11-23J18.1, LCK, PTPN22, BAK1, RAC2, GLCCI1, FABP5P7,
RP11-420K14.1, TSEN54, RP1-4G17.5, RCAN3, SH2D2A, SPINT2, RASSF1, SRSF12, IL18RAP, KIR3DL1, ITGB2, BCORP1, RPS9P1, ZNF826P, AC078899.3, TRBJ2-3, CYP4F25P, TMEM41A, HOPX, RCN1P2, KIR2DS1, CCND3, KIR2DL1, IL2RB, TRGJP2,
ZNF845, ZNF626, AK4, SNRPCP3, ZNF30, TRDJ1, TRBJ2-5, KHDRBS2, EOMES, RP11-277P12.6, ZNF165, RASA2, TOMM20P2, PYHIN1, SRSF5, TRBJ2-6, INPP5D, SIRT7, REEP1, CTSV, DENND2D, FSD1, DDX5, TDP2, SYTL5,
RP11-1252D15.1, RAB9A, OTULINL, ITGAL, TLE1, ZNF607, RASGRP1, LRRC1, STK4, ZNF90, STK38, TRBJ2-4, SPINK1, DEF8, SCAMP2, TRBJ2-7, SNAI3, OCLN, MGAT4A, TUBBP5, WDR77, TRGV8, ZNF487, ZRANB3, ZNF571,
AP1M2, OR1D4, OR1P1, KIR2DL3, PARP8, PPP4R3A, DOC2GP, GNLY, ALOX5AP, LAMA1, CASK, ZNF549, VIPR2, COL4A6, TMEM125, PITX2, UOX, CNKSR1, KLRG1, ARL4C, NEU1, EIF2B2, MAGED4B, PLCL2, GFI1

Transcription factor: ZNF600 (zinc finger protein 600)
